hsa-miR-3177-5p
Homo sapiens, Harmonizome dataset TargetScan Predicted Nonconserved microRNA Targets

Link: http://www.targetscan.org/cgi-bin/targetscan/vert_70/targetscan.cgi?mirg=hsa-miR-3177-5p
Set type: microRNA
Association: target gene-microRNA associations predicted using nonconserved miRNA seed sequences
Measurement: association by computational motif search

Genes (211):
OCIAD2, CD58, CUBN, ZNF10, PSMC2, ZNF615, ENOPH1, C1D, INTS8, ZNRF3, UCHL5, NPC1, APLP2, WDFY1, PCBD2, ATXN7, POMP, CYP20A1, TRAT1, ZNF559, KDM5A, ISY1, SLC25A24, TCFL5, SYT16,
PHF12, RPL28, ASXL3, CYP1A1, TRIOBP, FGF7, COMMD8, ZDHHC20, ANKS1A, OTUD1, ARMCX1, ANKMY2, BAG2, JRKL, SMIM3, CXCL3, BCAP29, ZNF850, NOL10, BTF3, IGFL2, PLEKHG7, BRINP1, ACADM, GBE1,
E2F8, TP53INP1, ACYP1, CAVIN2, SPAM1, PABPC5, ZNF71, DYNLT5, WDR3, CNKSR3, DSCC1, ZNF599, CCDC186, ZNF143, COIL, SLC17A9, GRM1, AAK1, ZDHHC15, FAM13C, BCL2, LIMA1, GPRASP3, USP33, TBC1D8B,
TRDN, SIM1, ATRNL1, ZNF480, TCHHL1, USP10, SPMIP4, RAPH1, ZNF569, ITIH5, CCDC88C, SIN3B, PRR5L, BCL2L14, SUMO4, RP2, FUS, CXCL13, CANX, FBN1, KCTD7, TCF7L2, TPK1, RGR, SGMS1,
HTR7, METTL1, STX7, GABPB1, ZNF43, MTREX, MCOLN2, GNB4, OAS2, FAM131B, ZDHHC17, SLC26A2, DPH5, THBS2, FAM24B, SKA2, NLRP1, TACC2, WDR7, NR1I2, RIOK1, ZNF92, ZNF273, KRT6C, PDGFRL,
OSBPL10, ASAP2, GTF3C4, TAF6, TPCN1, WEE2, PTPRK, C1orf216, TMEM225B, GTF3C3, XPO7, NUP160, MSL2, ZNF681, CGREF1, GRAP2, RALBP1, CFAP73, SH3RF3, FREM2, RPL13A, BCAS4, RASD2, ERLEC1, ATAD1,
RHOU, GSPT1, TTC19, ZNF254, FLRT2, MBOAT1, CORO2B, PTGER4, POLR3GL, GRAMD2A, SMAD7, LMBR1, RBM33, DDHD2, C17orf75, JAM3, ZNF695, PLSCR4, HBP1, ZNF618, HYCC2, ABCE1, CNTN3, DCAF4, POC1B,
TBC1D23, SNIP1, GATM, ZNF670, TBC1D1, SPTLC1, COBLL1, PPP4R1, PTCHD4, GLCE, MOAP1, SNAI3, TAF5L, WWC3, NDUFA9, BEAN1, CREB1, RHOBTB2, TRIM45, RASSF7, TTC39A, HORMAD1, FPGT, PRRC1, HMGN2,
FLG2, TANGO2, DCLK3, RMND5A, RSPO1, SLC34A1, PDE6B, TRIB3, CAPNS2, RNF38, CTSV
